Organism: Danio rerio
Source: Gene Ontology annotations
Aspect: cellular component
Evidence codes: IBA biological aspect of ancestor; IEA electronic annotation

Genes annotated directly (1):
- ttc8 (tetratricopeptide repeat domain 8): part of, IEA

Genes annotated directly: part of, IEA; IBA (4):
- bbip1
- bbs2 (Bardet-Biedl syndrome 2)
- bbs5 (Bardet-Biedl syndrome 5)
- bbs9 (Bardet-Biedl syndrome 9)

GO term: BBSome
A ciliary protein complex involved in cilium biogenesis. It consists of at least seven Bardet-Biedl syndrome (BBS) proteins and BBIP10. It moves in association with IFT trains through cilia (likely as an IFT-A/B adaptor or cargo), and is required for the integrity of IFT-A and IFT-B.
Identifier: GO:0034464
Synonyms: Bardet-Biedl syndrome complex
Parent terms: is a protein-containing complex; part of cilium
